Organism: Mus musculus
Source: Enrichr library MGI Mammalian Phenotype 2017
Set type: genes associated with a phenotype

Genes (35):
- Apaf1 (apoptotic peptidase activating factor 1)
- Bax (BCL2-associated X protein)
- Casp3 (caspase 3)
- Casp9 (caspase 9)
- Dapk1 (death associated protein kinase 1)
- Ddit3 (DNA-damage inducible transcript 3)
- Egln3 (egl-9 family hypoxia-inducible factor 3)
- Fasl (Fas ligand)
- Fas (Fas cell surface death receptor)
- Fgf8 (fibroblast growth factor 8)
- H2bc11 (H2B clustered histone 11)
- Hif1a (hypoxia inducible factor 1, alpha subunit)
- Hipk2 (homeodomain interacting protein kinase 2)
- Hrk (harakiri, BCL2 interacting protein (contains only BH3 domain))
- Maged1 (MAGE family member D1)
- Map3k12 (mitogen-activated protein kinase kinase kinase 12)
- Mapk10 (mitogen-activated protein kinase 10)
- Mapt (microtubule-associated protein tau)
- Mmp9 (matrix metallopeptidase 9)
- Ndrg2 (N-myc downstream regulated gene 2)
- Ngfr (nerve growth factor receptor (TNFR superfamily, member 16))
- Nox4 (NADPH oxidase 4)
- Ntf5 (neurotrophin 5)
- Panx1 (pannexin 1)
- Parp1 (poly (ADP-ribose) polymerase family, member 1)
- Perp (PERP, TP53 apoptosis effector)
- Rapgef3 (Rap guanine nucleotide exchange factor (GEF) 3)
- Ret (ret proto-oncogene)
- Sarm1 (sterile alpha and HEAT/Armadillo motif containing 1)
- Tgfb3 (transforming growth factor, beta 3)
- Tlr2 (toll-like receptor 2)
- Tlr4 (toll-like receptor 4)
- Ube2k (ubiquitin-conjugating enzyme E2K)
- Ucp2 (uncoupling protein 2 (mitochondrial, proton carrier))
- Unc5a (unc-5 netrin receptor A)

Gene list: MP:0003204 decreased neuron apoptosis
